# URE2 (glutathione peroxidase)

Organism: Saccharomyces cerevisiae
Source: TFLink, small-scale evidence

Targets (9):
- BAT2 (branched-chain-amino-acid transaminase BAT2): northern blot [Yeastract]; PMID 24170807, 28912343
- CAR1 (arginase): northern blot [Yeastract]; PMID 8816501, 24170807
- CIT2 (citrate (Si)-synthase CIT2): tag visualisation by enzyme assay [Yeastract]; PMID 17254574, 24170807
- CPS1 (Gly-Xaa carboxypeptidase): northern blot [Yeastract]; PMID 9287023, 24170807
- DAL5 (allantoate permease): northern blot [Yeastract]; PMID 15948967, 24170807, 28912343
- DAL80 (Dal80p): northern blot,tag visualisation by enzyme assay,tag visualisation by fluorescence [Yeastract]; PMID 9171383, 9106207, 24170807, 19521502
- GAP1 (amino acid permease GAP1): tag visualisation by enzyme assay [Yeastract]; PMID 17254574, 24170807
- GDH2 (glutamate dehydrogenase (NAD(+))): enzymatic study [Yeastract]; PMID 1990286, 24170807
- GLN1 (glutamate--ammonia ligase): enzymatic study [Yeastract]; PMID 1990286, 24170807
